Kinase: JAK2 (Janus kinase 2)
Organism: Homo sapiens
Source: KEA3, PhosD.All library
Content: substrates predicted by PhosD

Predicted substrates (795):
IRS4, MYH9, CDK11A, DLG1, RGS13, EHMT2, BLNK, STAM, BCAR1, SNRPD2, FLNC, LATS1, SLA, ACTN1, CEACAM1, GAB2, MAPK15, ENAH, NLK, MLH1, PLCB1, CDK11B, ARHGAP12, SHB, SH3GL3,
EPHB1, SETD1B, ASAP1, NOXA1, SPTAN1, CDK8, MNMIP1, DMPK, MYO9B, RHO, DRD4, VAV2, SMAD4, MKNK1, WDR5, ELMO2, PRKCE, DOCK9, INPPL1, SPTBN1, GATA2, NKX2-1, PDK1, CBLC, TGIF1,
PDPK1, EBI3, TJP1, MACROH2A2, PECAM1, IGF2BP1, PRDM2, NFASC, LSM2, LRRK1, H2AZ1, RUSC2, L3MBTL1, LRSAM1, EPHA5, DCAF1, MERTK, MAP2K4, WSB2, GSK3B, RASGRP3, TGFBR2, RBBP7, TNC, HNF1A,
LSM11, DAPK1, CHAF1B, AURKB, CNKSR2, H3C13, WASL, DOK2, ROR1, SMAD2, IGF1R, SLA2, MAPK8IP3, SH2B3, TGFBR1, SMARCC1, SNX9, SGK3, IRF7, SUV39H1, SNRPD3, MYLK2, RET, SH2D2A, CNKSR1,
RIN3, IL23R, GATAD2A, GRB14, SNAP23, RIOK1, AKAP13, NFYB, H2BC3, RPTOR, HSPG2, EPHB2, CABP1, SH2B2, IKBKE, APBB1, PTPRK, VRK1, IFNGR1, PDGFRB, H2AC4, PIK3CB, POLR2L, HOXC10, GRB7,
MAP3K6, MPRIP, PRKACB, ABL2, HUNK, IGF2BP3, DAB2IP, GHR, RNF8, INSR, DOK1, EIF2AK2, CHRM4, PAK1, WDR82, IL5RA, VAV3, SH3PXD2A, DCAF5, GAB1, PLAA, IL6ST, CCR10, RAF1, CRKL,
SORBS2, NUMB, FGFR3, AXL, HRNR, JAK1, RPS6KA5, CDK6, IGLL5, MAPK1, FN1, MYL6B, MET, BUB3, EHMT1, RAPH1, ARHGAP9, ALCAM, DOK3, PTPRT, FES, OXSR1, DAG1, ARHGEF5, IFNGR2,
PKN2, STAT3, RPS6KA6, FGR, LSM8, ACVR1B, MLKL, RIN2, PLCG1, CIT, PACSIN3, SNRPG, FLT4, WEE1, SMU1, CENPA, S100A7, PTPRS, MAP3K20, PRKCD, IL2RG, SFMBT1, TNK2, CBLB, TLN1,
TRIP10, DCC, MYL12A, GRB2, LCP2, FGD1, H2AC11, AURKC, PTPRO, SOCS1, TOP2B, DCAF7, MC4R, IGSF8, LINGO1, PLXNB1, PDCD6, LEPR, NTRK2, SHANK1, MAPK9, SNAP25, RPS6KA1, SH3GL2, H3C1,
PPP2R2A, CSNK2A1, RIPK3, STAP2, ITSN2, SRPK2, PAX6, CSNK1G2, SKAP2, CDK2, SETD7, SKAP1, WDR77, ETS1, ANKS1A, L3MBTL3, SIRPA, NFYC, IGFBP3, CDKL5, PTPN3, BCKDK, LY6G6F, SVEP1, NBEAL2,
ABI1, PCBP1, KIRREL1, MAP3K3, SH2B1, SLC25A13, HCFC1, CSNK1D, NCOR1, PAK1IP1, CDK4, AXIN2, ZAP70, PAN2, SORBS3, CACNB2, PTPRG, TP53, MAP3K2, MAP2K5, EZR, SNX18, RGS14, BAIAP2, DYRK1B,
AXIN1, HSP90AA1, SIGLEC7, CAMKK2, PLCG2, TYK2, PTPN4, SNRPB, CIB1, SH2D5, FCGR2C, RGS19, ARPC1B, H2AC20, HSP90AB1, NINL, LIFR, NEDD9, PTPRB, NKD2, RALGPS1, ITK, FGFR4, CORO1C, DOK6,
SMAD1, RBBP4, CCR1, MYL11, CDK16, PDK3, TBL2, HLA-B, STK11, PLK1, ATR, MAP2K2, NFIB, ARHGEF7, HOXC11, NUP37, NXPE4, PIK3C2B, ZCCHC14, MCRS1, ASH1L, KIAA0319, ICAM1, SKIC8, GATAD2B,
DUSP15, HNF1B, RPS6KB1, CHD7, PIK3CA, H2BC26, PRKCZ, SH3GLB1, FRS2, CXCR4, MAPK12, GNB4, NOMO1, PKN1, GSK3A, TRIM2, PAX3, HSP90B1, SRC, HCLS1, FER, RCN2, IL12RB2, UBASH3A, PHOX2A,
SH3PXD2B, SOCS2, MAP4K5, ARHGAP32, LRRK2, PRKCA, BRAF, NCK1, WDR12, LIMK1, SHC2, PAX8, GRK2, IRS2, MAPKAPK2, RIN1, IRF5, SNTB1, TSSK6, MAP3K1, MAP2K6, HIPK4, SHANK3, DOCK4, WDR44,
NEK8, LATS2, IL4R, GEMIN5, NCKIPSD, CORO1A, TEC, PPP3R1, PLD1, SLAMF1, JAK2, FCGR2B, GNB2, CDK5, LYN, ABI3BP, PEAK1, PRKAA2, CSNK1E, ALK, MACROH2A1, HIPK3, IKBKB, UBASH3B, CETN1,
JAK3, GPR161, CD22, PRKACA, SIX3, RPS6KA4, MAPK3, NOMO2, H3-4, CISH, DNM2, TBK1, TP73, CBL, SF3B3, TSSK1B, NTRK3, IL7R, CALML3, IL1RAP, TERF1, AFDN, RCVRN, ARHGEF11, PIK3R2,
EPS8, FGFR2, NEK2, AIF1L, SMARCA5, KHDRBS1, ABL1, ADRA1B, PRDM6, WAS, NFKB1, CHUK, PRKACG, GRB10, WDR26, WDR6, GATA1, MYL6, PLK3, TNS4, SOCS6, SGK1, EXOC8, KSR2, TOP2A,
APPL1, KHDRBS3, GRAP2, GATA4, PTK6, SHC3, FLG, SNRPE, GRWD1, MYB, DDB1, PDGFRA, SRPK3, RANBP1, EPB41, STAT5B, RPS6KA2, PRKDC, PRDM4, PTPN13, PRKG1, TP63, REPS2, SEC13, PTK2,
TGM2, ISL1, VASP, PIM1, CHEK2, HLX, CTTN, MAP3K7, MAP4K3, SETDB1, SUV39H2, MTA3, RELB, MAPK8, PAK2, SHANK2, VSIR, ERBB2, TFCP2, MORC4, GAREM2, ETV6, RIPK1, SH3D19, INPP5D,
AGAP2, NUP214, RGS3, ARHGEF1, TBXA2R, VAV1, STK3, SLC25A12, RPS3, APBB2, NCK2, FLNA, CSNK1A1, MAST1, CDK9, SHC1, BTRC, EPHA2, RCOR1, IL27RA, APBB3, NCAM1, PRDM16, SH3KBP1, S100A4,
FGFR1, MST1R, CAPN2, SRPK1, MAPK14, BMX, TNIK, SNTA1, DOCK1, ERN1, SHC4, FRK, DLG2, KIF13A, CNTFR, CCR3, NRG1, EPB41L5, EPOR, FLT3, PRP4K, S100A9, CAMK2G, MAPK7, SMAD5,
IL6R, ABI3, IRS1, SIK1, STK32C, STAM2, SOS1, MAPK8IP1, SMARCC2, RUNX3, ZFHX3, LTK, SEH1L, STAT6, TNS3, CDK1, H4C16, PDK2, EEF2K, SNRPD1, DOK5, MTA2, FBXW11, GRAP, HIPK2,
ARHGEF6, KDR, ASAP2, CD2AP, MAP3K13, PIK3C2A, TGIF2, SYK, MARK2, DOCK3, CAPNS1, MAP2K7, EPS15L1, PTAFR, IFNAR2, PAK4, TLE1, LCK, MAP2K3, NUP43, TRIB3, CDK20, ACAP1, MAPK4, FLI1,
ERBB4, CSF2RB, REPS1, WDR83, ELP2, SH2D1A, EFS, RPS6KA3, LRP1, MKNK2, ILK, STK26, SH2D3C, FYN, MAP4K4, CYTH2, PEX13, MTOR, BTK, PPFIBP1, MAPKAPK5, SH2D3A, SETD2, PHLDA1, HCK,
MAPK8IP2, STK38, ROS1, MAP2K1, KSR1, IRAK1, RYK, CAPN1, PRKD1, STAT5A, TNKS2, DLG4, ECT2, SEMA7A, SPARCL1, IL2RB, AGER, PBK, BLK, POU5F1, BIN1, PROX1, CD47, PLCH1, ITGB4,
RELA, NTRK1, ERG, EPHA3, PTPN11, AKAP1, PIK3R3, SRI, RACK1, H2AX, MDC1, SH3BP2, KMT2A, SMAD3, PTPRJ, ANKS1B, RADIL, STAT4, RYR2, APBA3, RUNX1, STAB2, EGFR, DAPK3, MYLK,
WDR1, STRADB, TEK, ARAF, SOS2, NUMBL, AKT2, IFNAR1, KMT2B, RGS10, ZEB2, HNRNPK, POU2F1, PTPN6, EZH1, ACTN4, CSF1R, DNMT1, TACR1, PIK3CG, ERBB3, BCR, MAP3K10, NBN, PTPRF,
MPL, SMARCA1, NFIC, EPS15, MAP3K14, FGD6, SNRPF, SNRPN, OXTR, YES1, SHKBP1, MAP4K1, RASA1, STRAP, HLA-A, PRKAA1, KIT, RANBP3, FLT1, PIK3R1, LCP1, HOXC8, RIOK2, HTR2A, ARHGEF2,
MAP3K12, DDB2, FUBP3, RGS4, STAT1, NF2, MTA1, CILK1, MED16, GPR183, GAREM1, SH2D4A, CSK, ATXN2, DYRK1A, PRKCB, AKT1, MAP3K5, EZH2, CCKBR, TICAM1, CNTN2, RUNX2, NIN, FLNB,
ZEB1, PHC2, GRK5, IL3RA, EED, CAMK2D, VCAM1, CHRM2, MAPKAPK3, GNB1, GAB3, PTK2B, KHSRP, DLG3, PPP2R3A, IRF9, ADRB2, CDK7, RACGAP1, ARAP1, CD28, FPR1, PPP2R2B, AURKA, NFATC3,
DOK4, KDM1A, KHDRBS2, DNM3, DAB2, STAT2, B2M, CRK, SOCS7, OSMR, PPP1R8, PLD2, TSHR, LRIG1, PAK3, DNM1, ATM, IL22RA1, CD19, RYR1
